Organism: Homo sapiens
Source: Harmonizome dataset HMDB Metabolites of Enzymes
Set type: metabolite
Association: protein-metabolite associations by manual literature curation
Measurement: association by literature curation

Genes (42):
- ABHD4 (abhydrolase domain containing 4, N-acyl phospholipase B)
- ATP10A (ATPase phospholipid transporting 10A (putative))
- ATP10B (ATPase phospholipid transporting 10B (putative))
- ATP10D (ATPase phospholipid transporting 10D (putative))
- ATP11A (ATPase phospholipid transporting 11A)
- ATP11B (ATPase phospholipid transporting 11B (putative))
- ATP11C (ATPase phospholipid transporting 11C (ATP11C blood group))
- ATP8A1 (ATPase phospholipid transporting 8A1)
- ATP8A2 (ATPase phospholipid transporting 8A2)
- ATP8B1 (ATPase phospholipid transporting 8B1)
- ATP8B2 (ATPase phospholipid transporting 8B2)
- ATP8B3 (ATPase phospholipid transporting 8B3)
- ATP8B4 (ATPase phospholipid transporting 8B4 (putative))
- ATP9A (ATPase phospholipid transporting 9A)
- CEPT1 (choline/ethanolamine phosphotransferase 1)
- NAPEPLD (N-acyl phosphatidylethanolamine phospholipase D)
- PEBP1 (phosphatidylethanolamine binding protein 1)
- PEBP4 (phosphatidylethanolamine binding protein 4)
- PEMT (phosphatidylethanolamine N-methyltransferase)
- PISD (phosphatidylserine decarboxylase)
- PLA2G10 (phospholipase A2 group X)
- PLA2G12B (phospholipase A2 group XIIB)
- PLA2G1B (phospholipase A2 group IB)
- PLA2G2D (phospholipase A2 group IID)
- PLA2G2E (phospholipase A2 group IIE)
- PLA2G2F (phospholipase A2 group IIF)
- PLA2G3 (phospholipase A2 group III)
- PLA2G4A (phospholipase A2 group IVA)
- PLA2G4B (phospholipase A2 group IVB)
- PLA2G5 (phospholipase A2 group V)
- PLA2G6 (phospholipase A2 group VI)
- PLD1 (phospholipase D1)
- PLD2 (phospholipase D2)
- PLD3 (phospholipase D family member 3)
- PLD4 (phospholipase D family member 4)
- PLSCR1 (phospholipid scramblase 1)
- PLSCR2 (phospholipid scramblase 2)
- PLSCR3 (phospholipid scramblase 3)
- PLSCR4 (phospholipid scramblase 4)
- PLSCR5 (phospholipid scramblase family member 5)
- PLTP (phospholipid transfer protein)
- SELENOI (selenoprotein I)

Set: PE(15:0/14:0)
Link: http://www.hmdb.ca/metabolites/HMDB08887
